Phenotype: abnormal cell migration in neural crest
Species: Xenopus tropicalis
Database: Xenbase phenotype annotations
Description: An abnormality of the cell migration in neural crest.
Identifier: XPO:0133396

Genes whose perturbation gives this phenotype (1):
- pax9 (paired box 9): morpholino injection PMID:32813698
